# meiotic spindle formation (spindle phase two)

Organism: Candida dubliniensis CD36
Source: Gene Ontology annotations
Aspect: biological process
Evidence codes: IEA electronic annotation

The spindle organization process in which the spindle is maintained at a constant length during meiotic metaphase.

Genes annotated directly (1):
- KAR3 (Kar3p): acts upstream of or within, IEA

Identifier: GO:0140642
Parent terms: is a meiotic spindle assembly
